GOBP_CELLULAR_RESPONSE_TO_CADMIUM_ION
Mus musculus, MSigDB 2026.2.Mm, GO biological process

cellular response to cadmium ion

Exact source: GO:0071276

Members (25):
- Hmox1 (heme oxygenase 1)
- Hesx1 (homeobox gene expressed in ES cells)
- Mt4 (metallothionein 4)
- Mt1 (metallothionein 1)
- Star (steroidogenic acute regulatory protein)
- Hspa8 (heat shock protein family A (Hsp70) member 8)
- Mt3 (metallothionein 3)
- Mt2 (metallothionein 2)
- Gsn (gelsolin)
- Slc39a8 (solute carrier family 39 (metal ion transporter), member 8)
- Hsf1 (heat shock factor 1)
- Ube2d2b (ubiquitin-conjugating enzyme E2D 2B)
- Abcb6 (ATP-binding cassette, sub-family B member 6)
- Cer1 (cerberus 1, DAN family BMP antagonist)
- Cyp2a5 (cytochrome P450, family 2, subfamily a, polypeptide 5)
- Cybb (cytochrome b-245, beta polypeptide)
- Cfh (complement component factor h)
- Sod1 (superoxide dismutase 1, soluble)
- Cyp1a2 (cytochrome P450, family 1, subfamily a, polypeptide 2)
- Foxa2 (forkhead box A2)
- Ppp5c (protein phosphatase 5, catalytic subunit)
- Daxx (Fas death domain-associated protein)
- Sumo1 (small ubiquitin-like modifier 1)
- Slc11a1 (solute carrier family 11 (proton-coupled divalent metal ion transporters), member 1)
- Sox2 (SRY (sex determining region Y)-box 2)
